# tRNA (m2G10) methyltransferase complex

Organism: Saccharomyces cerevisiae S288C
Source: Gene Ontology annotations
Aspect: cellular component
Evidence codes: IBA biological aspect of ancestor; IPI physical interaction

A protein complex required for the methylation of the guanosine nucleotide at position 10 (m2G10) in tRNA. In S. cerevisiae, this complex consists of at least two subunits, Trm11p and Trm112p.

Genes annotated directly (2):
- TRM112 (RNA methylation protein TRM112): part of, IPI PMID:15899842; IPI with TRM11 PMID:15899842; IBA
- TRM11 (tRNA (guanine-N2-)-methyltransferase): part of, IPI PMID:15899842; IPI with TRM112 PMID:15899842

Identifier: GO:0043528
Parent terms: is a tRNA methyltransferase complex
